GO term: cellular response to retinoic acid
Species: Canis lupus familiaris
Database: Gene Ontology annotations
Description: Any process that results in a change in state or activity of a cell (in terms of movement, secretion, enzyme production, gene expression, etc.) as a result of a retinoic acid stimulus.
Identifier: GO:0071300
Synonyms: cellular response to vitamin A acid
Parent terms: is a response to retinoic acid; is a cellular response to lipid; is a cellular response to oxygen-containing compound
Aspect: biological process
Evidence codes: IBA biological aspect of ancestor; IEA electronic annotation; ISS sequence or structural similarity

Genes annotated directly (4):
- BRINP2 (BMP/retinoic acid inducible neural specific 2): involved in, IBA; IEA
- BRINP3 (BMP/retinoic acid inducible neural specific 3): involved in, IBA; IEA
- AQP1 (aquaporin 1): involved in, ISS; IEA
- BRINP1 (BMP/retinoic acid inducible neural specific 1): involved in, IBA; IEA

Genes annotated directly: involved in, IEA (13):
- ABCA1 (ATP binding cassette subfamily A member 1)
- ATM (ATM serine/threonine kinase)
- CYP26B1 (cytochrome P450 family 26 subfamily B member 1)
- GSK3B (glycogen synthase kinase 3 beta)
- MEIOSIN (meiosis initiator)
- NDUFA13 (NADH:ubiquinone oxidoreductase subunit A13)
- OSR1 (odd-skipped related transcription factor 1)
- PTK2B (protein tyrosine kinase 2 beta)
- PTK7 (protein tyrosine kinase 7 (inactive))
- RARA (retinoic acid receptor alpha)
- RXRB (retinoid X receptor beta)
- STRA8 (stimulated by retinoic acid 8)
- TWF2 (twinfilin actin binding protein 2)
